# Joubert syndrome 6

Organism: Mus musculus
Source: Alliance of Genome Resources disease annotations
Evidence codes: IEA electronic annotation; TAS traceable author statement

A Joubert syndrome that has material basis in homozygous or compound heterozygous mutation in the TMEM67 gene on chromosome 8q22.

Associated genes (1):
- Tmem67 (transmembrane protein 67): implicated, TAS (Tmem67<tm1Dgen>) PMID:23283079 | implicated via orthology, IEA based on TMEM67 (Hsa)

Identifier: DOID:0111001
Synonyms: JBTS6
Parent terms: is a Joubert syndrome; is a ocular motility disease; is a kidney disease
